# TG(22:5(4Z,7Z,10Z,13Z,16Z)/18:0/22:6(4Z,7Z,10Z,13Z,16Z,19Z))

Organism: Homo sapiens
Source: Harmonizome dataset HMDB Metabolites of Enzymes
Set type: metabolite
Association: protein-metabolite associations by manual literature curation
Measurement: association by literature curation

Genes (34):
APOA1, APOA4, APOA5, APOB, APOC3, APOE, CD36, CEL, CES1, CETP, CPT1A, CPT1B, CPT2, DGAT1, DGAT2, LIPA, LIPC, LIPE, LIPF, LIPG, LPL, MGLL, MOGAT1, MOGAT2, MOGAT3,
MTTP, P4HB, PLB1, PNLIP, PNLIPRP1, PNLIPRP2, PNPLA3, PNPLA4, SLC27A1

Link: http://www.hmdb.ca/metabolites/HMDB54939
